ZNF91 (zinc finger protein 91)
Homo sapiens, ChEA3 tissue library, lymphatic

Content: genes co-expressed with the factor in samples of this tissue

Co-expressed genes (299):
TRIM33, ZNF486, DENND4C, MBNL3, BNIP3P24, QSER1, BMP3, CTC-559E9.13, AMOT, MAN1A2, NIPAL1, KRT20, PRLR, TDRD1, S100G, RP11-30B1.1, RP11-138C24.2, FZD5, PLA2G2F, TPM3P9, DHRS2, GPR15LG, RP11-601H16.1, PBRM1, FREM2,
GUCA2A, FAHD2P1, CTC-339O9.2, SLC39A2, AL022344.2, CTD-2269E23.3, HCAR1, PTPRR, CRH, TASOR2, HAVCR1, SKP2, AC024067.1, ELF5, CYCSP6, NF1, UPK1B, AC008132.14, RP11-56H7.2, SACK1B, ACE2, ADGRF4, RP11-42L13.3, AP000705.6, DLGAP1,
HOXA13, PCDH10, PSCA, GFPT1, ADAM10, RP11-313J2.1, RPL7L1P2, RP11-84C10.1, MAGEA5P, MYCL, USP34, HYAL6P, SOX14, ATG3P1, FMO9P, NEBL, CHIAP3, PSORS1C2, RP11-100E13.3, CHCHD3P2, ZNF619P1, LRRC19, TOX3, RP11-143H17.1, RP3-377O6.2,
SLC30A2, GPLD1, CST6, AC091492.2, ZNF737, RP11-643A5.1, CHD6, SCNN1G, RP11-557C9.1, SKIL, CYP2J2, ACOX1, PPP6R3, SLC60A2, RP11-536C10.26, SOWAHB, CTD-2299E8.1, CYP4Z2P, ANGPT4, CDCA4P4, ASIC5, UNC13C, RP11-959I15.1, NIPA2P2, SLC11A2,
CTD-2542C24.14, RP11-184J23.2, FXYD3, CTB-167G5.6, BNIP3P16, ZNF253, ACER2, OLR1, MGA, MAGEA8, VGLL1, UPK3A, UGGT2, CFAP47, GRHL1, BRAF, HMGCS2, AC000041.8, RP11-42L13.2, ZNF826P, RPL31P20, ZNF678, FERMT1, SP6, PADI3,
CTD-2138O14.1, NECTIN4, RP4-591B8.3, ISM2, SCAF11, CEACAMP5, NF1P11, NUFIP2, GRHL3, CDKL5, FAM8A4P, MAB21L3, C7orf33, NOP56P2, CSPP1, PTBP3, SOWAHC, CERS3, NBPF22P, RP11-611O2.6, CCNYL2, IGFBP3, PLEKHG6, SYT16, FRK,
SPINT1, ERVW-1, BRWD1, EGLN3P1, ZNF440, RP11-1217F2.22, PRDM7, ZNF66, CD24, PATJ, RP11-472F14.4, ALMS1, RPL5P16, AC104451.2, PEX13, TMEM182, NFYAP1, RP11-777B9.5, ZNF493, ATP6V1G1P4, ZNF649, MDM2, CCSER1, RALGAPB, TRHDE,
SHISA9, PPM1H, TMEM229A, TBL1XR1, EVPL, CDH1, MIA2, ATP5PDP4, BIRC6, RP11-614F17.1, RP11-98E6.1, TTC3, ZNF670-ZNF695, CD2AP, ARFGEF1, RP11-288C17.3, MTND1P21, ZNF93, ACOT11, PLEKHA5, RP11-255H23.5, CEP295, ZNF217, HSD3B1, TAS2R30,
SPTLC3, DMXL1, TMEM45B, UBR5, NPPB, NAA25, TUBB8P1, OR2AO1P, ZNF528, VSIG2, PPARG, CHD2, PTPN20CP, RP11-288C17.1, SECISBP2L, HSPD1P6, PKHD1, TIGD1, FSIP2, FAM47E, BNIP3P10, NIPAL4, PCDHB13, RP5-862P8.2, ZNF626,
MORF4L1P7, NIPBL, GDAP2, MKRN5P, ZNF451, CEP350, OR7E4P, NCOA3, MTATP6P19, TUT7, XIAP, ZNF350, ZBTB37, CPAMD8, ZNF43, STK33, ZNF695, ZNF726, FHIP1A, KCNK5, ACSM3, MED13, AFF4, FSCB, SLC7A15P,
RP11-108N13.1, MTAP, TBC1D32, FAT1, SLC52A3, R3HDM2P1, HMGN1P8, SLC5A3, MIX23P3, VPS13B, CTB-179I1.1, ZNF644, ASH1L, ZNF682, JMJD1C, THOC2, PTPRM, AP000705.8, ARID2, NF1P4, HSPE1P11, NET1, FRS2, ZBTB41, AHCTF1,
GOLGA4, ARID3A, ITCH, RP11-455G16.1, HSPE1P26, DOP1A, ZNF28, LCLAT1, RP5-1173P7.1, SLC38A4, ZNF257, ZNF141, PGCKA1, OR7E62P, RNF169, POU2F1, RP11-473O4.1, CCDC125, VPS13C, ZNF675, ZNF621, RP13-157F18.2, RP11-568G11.4, AKAP9
